microRNA set: GO0009966 regulation of signal transduction
Species: Mus musculus
Database: miEAA, miRWalk GO mature

microRNAs (37):
mmu-let-7b-5p mmu-miR-126a-3p mmu-miR-126a-5p mmu-miR-133a-3p mmu-miR-136-5p mmu-miR-145a-5p mmu-miR-149-5p mmu-miR-15a-5p mmu-miR-17-5p mmu-miR-181a-5p mmu-miR-18a-5p mmu-miR-199a-3p mmu-miR-19b-3p mmu-miR-206-3p mmu-miR-210-3p mmu-miR-21a-5p mmu-miR-223-3p mmu-miR-24-3p mmu-miR-26a-5p mmu-miR-27a-3p mmu-miR-27b-3p mmu-miR-29b-3p mmu-miR-29c-3p mmu-miR-301b-3p mmu-miR-30c-5p
mmu-miR-30e-5p mmu-miR-324-3p mmu-miR-340-5p mmu-miR-34b-5p mmu-miR-362-5p mmu-miR-425-5p mmu-miR-455-3p mmu-miR-503-5p mmu-miR-541-5p mmu-miR-758-3p mmu-miR-7b-5p mmu-miR-9-5p
